Organism: Homo sapiens
Source: Probes & Drugs

Targets (4):
- FFP: biochemical pActivity 4.4
- KDM4E (lysine demethylase 4E): biochemical pActivity 4.55
- MAPT (microtubule associated protein tau): biochemical pActivity 5.03
- RORC (RAR related orphan receptor C): biochemical pActivity 4.65

Compound: MMV019758
